Organism: Homo sapiens
Source: ChEA3 tissue library, muscle
Content: genes co-expressed with the factor in samples of this tissue

Co-expressed genes (300):
FANCD2, MYBL2, USP1, BLM, CDC7, EXO1, FANCI, RAD54L, FANCA, NCAPG2, DDX12P, MCM10, CDT1, CDC25A, MCM4, TICRR, DTL, NUP205, GINS1, ZWINT, NCAPD3, EME1, POLE, RFC2, CDC45,
BRCA1, ASF1B, RNASEH2A, FOXM1, TIMELESS, RFC5, TROAP, MCM7, MNX1, CDC6, RPS2, NUSAP1, MCM2, TP73, RAD51AP1, DHFR, DMBX1, NCAPH, CDCA5, RP11-746P2.3, RFC3, ATAD5, MAD2L1, RBBP4, HELLS,
TTF2, CASP2, NEMP1, SP9, ZIC5, DSN1, HEY1, FBXO5, RP5-862P8.2, ERCC6L, ESPL1, SMC4, BARHL2, MYT1, SCML2, RECQL4, PRC1, SPDYC, E2F6P4, SFTA3, E2F1, LIG1, KNTC1, SMC1A, RUMY4,
PKMYT1, FOXG1, RRP1B, HASPIN, CDCA7, RPL7L1, NKX2-1, RP11-599J14.2, MCM3, CKMT1B, IPO9, HMGN2, FIGNL1, DDX11, CENPU, LMNB1, RRM2, HAUS6, RADX, GTSE1, BRIP1, CDK2, DNA2, RNF138, PLK4,
NKX2-4, PASK, DLX4, RP6-24A23.6, TMPO, FANCG, CBY2, BIRC5, POLQ, NUF2, GINS2, RPL7A, RUMY2, KIF11, IRS4, MCM6, KIF18B, NASP, PRDM13, SPAG5, CHTF18, KIF4A, CRYGD, CDK1, KIF15,
PCNA, DEPDC1, GSTM3P1, POLA2, NUP160, RFC4, MSH6, CSNK1E, HOXD13, ANKRD34B, RPS4X, IQGAP3, RP11-22B23.1, HMX2, NUP155, PLAC1, ZIC2, CENPH, MAP7D2, NKX2-2, LMX1B, NSD2, POU4F1, CKMT1A, RBM11,
NDC1, RUMY1, NCAPG, EZH2, DNMT1, FOXB1, MIS18A, NEIL3, NKX2-8, ORC1, PMAIP1, PDX1, AURKB, TACC3, FOXC1, TCOF1, HDAC1, TOP2A, ARHGEF39, CARMIL3, NUP210, RPL4, CHAF1A, LBR, MSH2,
FOXRED2, SERBP1, C21orf58, NCAPD2, COCH, RRM1, VHL, MRE11, CAMKV, RFWD3, FEN1, KIF2C, DCLRE1A, ZGRF1, RAB6D, PYGL, CSE1L, EEF1G, MCIDAS, GFI1, TOPBP1, POLD1, GLA, SUPT16H, ARHGAP19,
DEPDC1B, ALG6, KIFC1, CCNE2, GINS4, WDR76, CHEK1, BEND4, MAGEB18, SASS6, HNRNPA1, EXOSC2, KIF22, NEK2, SF3B3, NUCKS1, TCF19, NMU, CENPM, RAD51, CENPK, DONSON, RP11-819M15.2, PARP1, DSCC1,
RCC2, ZBTB33, TTK, CALCB, MCM8, PAICS, LARGE2, AGK, UBE2C, PRIM1, DARS2, TUBA1B, H2BW1, GART, HMGN1, PSAT1P1, UBE2T, RASGEF1C, BORA, CYP4F32P, CDC25C, CEP78, NUP133, POLE2, NUP107,
AP000936.1, DBF4, NUP62CL, RHBDL3, STIL, FMR1, TRIP13, MCM5, UPF3B, CEP135, MTFR2, IFT56, GLB1L2, NUP85, XPO1, TONSL, ANP32E, SLAIN1, YWHAE, HACD3, TPX2, PRSS30P, XRCC6, TEDC2, ZWILCH,
PKN3, PAXIP1, JPT2, SMIM45, DFFA, CDCA8, RAB39A, VRK1, CCSAP, SSRP1, CNOT6, GMPS, EEF2, CCDC138, SLC35B4, HNRNPA3, GLO1, SRSF1, HOXD10, BEX5, EN2, PRPF38A, BARX2, FIRRM, RBM26

Transcription factor: E2F2 (E2F transcription factor 2)
